Organism: Schizosaccharomyces pombe
Source: Gene Ontology annotations
Aspect: molecular function
Evidence codes: EXP inferred from experiment; IDA direct assay; IEA electronic annotation; IMP mutant phenotype

Genes annotated directly (1):
- pps1: enables, EXP PMID:1324908; IDA PMID:17905925; IMP PMID:17905925; IEA

GO term: CDP-diacylglycerol-serine O-phosphatidyltransferase activity
Catalysis of the reaction: CDP-diacylglycerol + L-serine = CMP + O-sn-phosphatidyl-L-serine.
Identifier: GO:0003882
Parent terms: is a CDP-alcohol phosphatidyltransferase activity
